Relations of Homo sapiens RFLNB in MSigDB transcription factor motif sets, through Pathway Commons

RFLNB has its expression controlled by LEF1; LMO2; PITX2.